Organism: Homo sapiens
Source: KEA3, KinomeScan library
Content: kinases bound by a drug in KINOMEscan assays

Kinases bound (9):
- PIK3C2G (phosphatidylinositol-4-phosphate 3-kinase catalytic subunit type 2 gamma)
- PIK3CD (phosphatidylinositol-4,5-bisphosphate 3-kinase catalytic subunit delta)
- EPHB6 (EPH receptor B6)
- PIK3CB (phosphatidylinositol-4,5-bisphosphate 3-kinase catalytic subunit beta)
- PIK3CA (phosphatidylinositol-4,5-bisphosphate 3-kinase catalytic subunit alpha)
- PIK3CG (phosphatidylinositol-4,5-bisphosphate 3-kinase catalytic subunit gamma)
- FLT3 (fms related receptor tyrosine kinase 3)
- PIK3C2B (phosphatidylinositol-4-phosphate 3-kinase catalytic subunit type 2 beta)
- MTOR (mechanistic target of rapamycin kinase)

Set: AZD-6482
